# Charcot-Marie-Tooth disease axonal type 2K

Organism: Mus musculus
Source: Rat Genome Database disease ontology annotations
Evidence codes: IAGP association of genotype and phenotype; ISO sequence orthology

A Charcot-Marie-Tooth disease type 2 that has material basis in homozygous or compound heterozygous mutation in the GDAP1 gene on chromosome 8q.

Genes annotated directly (5):
- Gdap1 (ganglioside-induced differentiation-associated-protein 1): IAGP from MouseDO; ISO from CTD; ISO from OMIM; 3 more
- Jph1 (junctophilin 1): ISO from CTD; ISO from OMIM; ISO from ClinVar PMID:25741868
- Acox1 (acyl-Coenzyme A oxidase 1, palmitoyl): ISO from ClinVar PMID:25326637
- Col5a1 (collagen, type V, alpha 1): ISO from ClinVar PMID:25326637
- Bicd2 (BICD cargo adaptor 2): ISO from ClinVar PMID:21208200

Identifier: DOID:0110167
Synonyms: ARCMT2K; autosomal recessive axonal Charcot-Marie-Tooth disease disease type 2K; autosomal recessive axonal CMT4C4; autosomal recessive Charcot-Marie-Tooth disease with hoarseness; Charcot-Marie-Tooth disease, autosomal dominant, type 2K; Charcot-Marie-Tooth disease, axonal, autosomal recessive, Type 2K
Parent terms: is a Charcot-Marie-Tooth disease type 2; is a autosomal dominant disease; is a autosomal recessive disease
